Urinary Bladder Neoplasms (part 1 of 2)
Homo sapiens, Harmonizome dataset CTD Gene-Disease Associations

Link: http://ctdbase.org/detail.go?type=disease&acc=MESH:D001749
Set type: disease
Association: gene-disease associations by manual literature curation
Measurement: association by literature curation

Genes (4711):
ASXL2, GSTZ1, NAT2, NAT1, FANCA, TYMP, FERMT2, IFNB1, IGF1, ENO2, SOD2, ERCC2, ERCC4, KRAS, PRSS3, RB1, AQP3, TNF, MT2A, HDAC4, IGFBP3, AS3MT, KRT16, LIG1, AMFR,
MT1A, CASC11, CLPTM1L, GSTP1, GSTO2, SLC19A1, BPTF, HRAS, POLB, LOXL1, LOXL4, STAG2, RHOA, CYP4B1, TP53, PTGS2, RASSF1, CHD6, MPO, KRT72, CDKN1A, TFRC, SMC1A, SMC1B, MTHFR,
CCNE1, PSCA, NQO1, TACC3, TRPV1, FGFR3, CXCL8, BIRC3, KDM6A, EP300, KMT2C, KMT2A, NCOR1, GSTM1, TERT, MAGEA9, EGFR, CDH1, IFNA2, SRC, ATM, ESPL1, IL2, ESR2, ESR1,
FAS, CDKN2A, GLI1, POR, CSF3, GPX1, MYC, UGT2B7, APOBEC3B, CREBBP, ARID1A, MT3, CASP3, IL6, IL1B, RELA, JUN, BAX, VEGFA, BCL2, HMOX1, CCND1, CYP1A1, MAPK1, NFE2L2,
CYP1A2, PARP1, DDIT3, MDM2, CDKN1B, NFKB1, ABCC1, CDK1, STAT3, GADD45A, CASP8, CCL2, CAT, CASP9, NFKBIA, BIRC5, AKT1, TGFB1, PCNA, MAPK3, CDK2, CCNA2, MMP9, FOS, CCNB1,
EPHX1, MAPK14, CEBPB, MAPK8, CTNNB1, ABCB1, TOP2A, SLC3A2, ABCC3, VCAM1, ERBB2, SERPINB2, GSR, MGMT, ALB, CD44, BAK1, EGR1, PPARG, STAT1, HSPB1, ATF3, IFNG, BCL2L1, MMP2,
GCLC, SERPINE1, GSTA2, GDF15, ABCG2, MMP3, TNFSF10, FOSL1, FGF2, FN1, CXCL10, ATF4, CCN2, IL10, HSPA5, TIMP1, ABCC2, IGF1R, HSPA1A, TNFRSF10B, MCL1, KEAP1, BID, EGF, SP1,
HSPA8, MMP1, IL1A, TXNRD1, BAD, GJA1, CYCS, NOS3, HSP90AA1, AREG, G0S2, SPP1, PLAU, TRIB3, CFLAR, LGALS3, NOS2, CASP2, AURKA, SOD1, CASP6, CYP3A4, XDH, APAF1, ICAM1,
MKI67, ODC1, CASP7, H2AX, CYP1B1, MSH2, DPYD, CAV1, PMAIP1, CD14, CSF2, NME1, STMN1, SQSTM1, GSTA3, GSTT1, CXCL12, THBS1, COL1A1, KRT18, F3, CCNG1, GSTA4, BIRC2, CTSB,
GCLM, TYMS, BTG2, ALDOA, IL4, PLAT, KRT8, PIR, KPNA2, PRC1, CCND3, NR1I2, TGFBR2, PPP1R15A, CLU, HIF1A, HSPE1, VWF, FASLG, MAP2K3, CXCL2, HSPA1B, BRCA1, OGG1, UGT1A1,
PTGS1, NDRG1, XRCC5, VLDLR, XIAP, PDIA3, PRKCD, CP, NUPR1, ID3, ALDH1A1, SLC2A1, TPM1, CCL5, CAPN2, ABCC5, LCN2, NR3C1, IER3, ID2, GSTA1, PROM1, CXCL1, LEP, CITED2,
MGST1, VIM, NRP1, UBE2C, DDIT4, CALR, EDNRB, GPX3, MAP2K6, SFN, TGFB2, SLC7A5, CBR1, COL1A2, NEDD9, RAD51, S100A8, DNAJB1, PTTG1, TFPI, MAP2K1, GPX2, CRYAB, SGK1, BBC3,
APEX1, S100A10, CXCR4, XBP1, CCND2, GHR, E2F1, IGFBP2, CDK4, CEBPA, FDXR, CYP2E1, APOE, SPARC, UGT1A6, TXN, TFF3, SFRP2, SAT1, TAP1, TNFRSF1A, MAPK9, HSPH1, KIF23, BAG3,
CDH2, S100P, CFD, ARL6IP5, CD74, AURKB, DUSP1, MAP2K4, CTSS, IKBKB, PCK1, CASP4, TPI1, EPCAM, CD36, GSK3B, RAMP1, CXCL5, ALAD, BCL6, ASS1, G6PD, RPL6, HERPUD1, CHEK1,
TLR4, HSPD1, KLF6, TAT, CD9, RRM2, TMPO, SRXN1, CCNB2, P4HA1, DUSP5, TIMP2, EDN1, CCL3, CTSD, ACO1, IL1R2, ITPR1, RPS6KB1, LMCD1, NINJ1, AKAP12, BNIP3, LMNA, GSTO1,
JAG1, LDHA, EIF2S1, GSS, ECH1, PMP22, NPM1, HSD17B4, SNCA, CDC20, CXCL9, MAPKAPK2, GCH1, PTK2, ABCC4, TAGLN, CYBA, ADM, SULT1A1, UBC, AR, TGFA, ANXA5, NR4A1, DGAT2,
BMP2, PLK1, TNC, UNG, TSPO, GADD45B, LAMC1, BCL2L11, PRDX1, BDNF, SLC2A2, GPT, MTOR, ANGPTL4, IRS1, RRAS, CREB1, XRCC1, TXNIP, PHLDA2, SREBF1, HMGB2, PPARD, CD55, GSTM5,
ERBB3, AFP, CDC6, TNFRSF1B, IGFBP7, H1-0, HBEGF, INSIG1, CHEK2, TGFBI, HSPA4L, SDC2, CD59, PPARA, GSTM4, AGT, CLDN1, SOCS3, LGALS8, RUNX3, NUSAP1, CDC25C, ISG20, CSF1, MMP13,
PROS1, F2, GAPDH, CX3CL1, EPO, IL18, PTEN, TNFRSF12A, TSC22D1, TJP3, ALDH3A1, JAK1, ANXA2, EPHX2, ISG15, SULF2, FGFR1, SLC2A3, LHB, FABP3, MAD2L1, ARHGDIB, DNAJA1, FABP5, MAPK7,
RAF1, FCGR2B, HMGCS1, GSTM3, DUSP6, CTH, OAT, FTH1, KIF20A, ABCB4, FGFR2, BMAL1, FDFT1, HSPB8, FOXO3, CCNG2, RPS27L, ID1, ACSL1, C3, DHFR, AXL, ZFP36L1, STIP1, WEE1,
LDLR, PDK4, IRF1, SPON1, PDPK1, DIABLO, ENC1, SMAD7, SERPINE2, GADD45G, RGL1, GSTM2, FABP4, S100A9, ANXA1, CENPF, BGN, HDAC1, SMAD2, FYN, ADIPOQ, BECN1, KLF4, GSN, JUND,
CES2, SERPINB5, PHYH, EIF4A1, TUBA1A, ATF5, HSPA4, IHH, SLC27A1, YWHAE, BIK, MGP, PDGFRA, SKP2, GPNMB, MAOA, CALD1, HSP90B1, IFRD1, FHL2, FHL1, LGALS1, CTSH, FHIT, THBD,
WNT5A, ALCAM, CALM1, PKM, PON1, ACKR3, ELF3, PHGDH, PER2, GJB1, MAP1LC3B, GOT1, RBBP4, ATP5PO, PERP, BUB1, CDC42, PHLDA1, CDKN1C, IDI1, INHBA, PROCR, SRM, MMP14, NRG1,
LBP, HGF, ALAS1, TCP1, FST, ITGA6, AOX1, MAF, CLDN7, FKBP5, APOB, DFFA, ABCA1, COL18A1, FCER1G, TPP1, CRIP2, NFIC, GLRX, NFKB2, HMMR, SOX4, CDKN3, TMSB10, ADD3,
DNMT1, EREG, HMGCR, HSF1, PLK3, ZMAT3, HTRA1, GPC1, IGFBP5, COL4A2, PDIA4, PLK2, PRKCZ, TRIM2, EMP3, FSTL1, SRGN, CXCL14, EMP1, BNIP3L, MAP3K1, AKR7A3, BHLHE40, SLC1A2, AKR1B10,
GPAT3, HNRNPH1, TOP1, HNRNPA2B1, TDG, PIGR, CCL20, ERCC1, SELENOP, PLIN2, C1S, PSMD12, TP53INP1, HSPA9, S100A11, JUNB, IGFBP4, ACAA2, GJB2, KCTD12, AHR, EPOR, HDAC2, MAFF, NOX4,
SLC20A1, TNFSF11, CD40, DAB2, IL33R, GLUL, TMSB4X, BCL2L2, PRKCE, FDPS, MCM6, PRKCB, CD24, SLC40A1, TNFRSF11B, ACTA2, PTPRG, SESN2, VNN1, NOTCH1, PLAUR, PTGIS, DNMT3A, PGK1, C1QB,
SKIC8, DAXX, UGP2, BTG3, LGALS3BP, RORA, F2R, PDCD4, UCHL1, CHUK, NFE2L1, EIF4B, ACTB, TK1, SLC16A1, TOB1, SCD, DPP4, HMGCS2, CASP12, TGM2, NR1I3, NREP, NOLC1, CTSL,
TF, PIM1, KLF2, ALDH6A1, ASNS, SOD3, ABCB6, XPC, WARS1, COL5A2, FADD, FCGR2A, BMP7, ACAT2, TPD52L2, CCN1, FGG, SESN1, MSH6, MXI1, MPG, E2F3, SLC22A5, RRM1, PSMB4,
RSAD2, NGF, HMGA2, FMO5, LOX, CDC25B, RARB, PRNP, POLR1H, TUBB, PSAP, INSIG2, COL3A1, ANXA4, UGCG, EPAS1, IL1RN, ALDH2, NFKBIE, CDA, CFH, PTPN11, TFPI2, SLC6A6, ENPP2,
CKB, CFB, LMNB1, TIPARP, MAP7, PPP1R2, CCN4, CYP3A7, BTG1, STOM, CXADR, FLNB, KAT2B, TOP2B, IDE, RAN, EIF4EBP1, VDR, ORM1, PLA2G2A, SELENBP1, IFI6, STC2, DYNC1H1, BUB3,
MAGED1, UGDH, HSD17B2, MAPK10, THY1, GSTK1, FAM171A1, RGS2, PSMA5, KPNB1, S100A13, GALM, PTPRE, HAMP, TPM3, PTGR1, ARG2, NR1H3, BCAT1, PRDX6, GAS6, TIMP3, COX5A, CD8A, TRAF6,
PPP1R10, ENO1, AKR1B1, TFF1, HNRNPAB, XAF1, MAT1A, DGAT1, DBP, SHC1, CENPA, CEACAM1, ERCC5, BAMBI, SPON2, PDLIM7, PIGA, CKS2, RARA, CCL11, EEF2, HSP90AB1, A2M, CDCA3, ANPEP,
UBE2K, NFIL3, MAFK, RRM2B, VCP, ZFP36L2, TPD52, RBP1, P4HB, HADH, ETS2, ACAT1, LAMC2, VCAN, MBP, JAK2, FUBP1, CD151, YWHAB, DYNLL1, SLC37A4, IFITM1, MARCKS, HMGB1, MMP12,
MCM4, NCF2, GUSB, VDAC1, F7, DUSP4, YTHDF2, PACSIN2, FLT1, PSAT1, PRKCA, CDKN2C, XRCC3, MELK, TUBA4A, CA2, ENPP3, TSPAN8, RGS16, POU5F1, CKM, KLK3, MAP2K2, SLC22A8, SLC7A11,
DCN, DNAJB4, HPRT1, IL12B, TNFRSF21, APOC1, GRB10, CAPG, PPP3CA, MTHFD2, MCM7, RACGAP1, ACSL3, MR1, ACP1, PLD1, ATP5F1B, TRIB2, PLP2, NRIP1, ATP5F1A, SPTBN1, ASPM, ACO2, BUB1B,
PDXK, SLC16A6, TLR3, SRD5A1, CDKN2B, XRCC6, IGFBP6, HPCAL1, ACOT1, IL1R1, SFPQ, RPLP1, GUCY1B1, CLDN3, IL7, CPS1, PRDX2, PHB1, F5, CCL7, LSM4, HNRNPA1, ANXA3, CTTN, CYP26A1,
FBLN2, TCF7L2, CCPG1, SMAD1, KYNU, KIF11, CDC37, KRT4, PRP4K, TIMM23, TGFB3, PSMA4, MX1, LITAF, EIF3A, SP3, FSCN1, CD4, GDF10, GZMA, CD86, CASP1, APP, APOA1, GPAM,
MYL9, EFNA1, GSTA5, KIF3A, MYBBP1A, FADS2, S100A6, EHHADH, TNFRSF10D, RBM17, IL13, PIK3R1, GFAP, COL6A2, ABHD4, DDIT4L, ARPC1B, PSMC3IP, RELB, FBP1, ABCC6, LIPC, ALPL, ASAH1, SERPINF1,
HES1, TUBB4B, NDUFS8, FRMD4B, PCSK6, CCN3, SCARB2, CA3, FGFR4, MVP, FOXO1, TSC22D3, DDX23, GTF2E2, PECAM1, RGS1, QSOX1, EIF1, LAPTM5, NAP1L1, NOL3, SPHK1, JAG2, RTKN, ALAS2,
RFC3, NEDD4L, NR2F2, TNNI3, NUCLEOLIN, EIF4E, B2M, UGT1A8, ACTN1, DDB2, AGR2, DBN1, CCNDBP1, FGA, NAMPT, MSMO1, NFYA, CTSE, ITGB1, DNMT3B, PCCA, TXN2, AK4, ALDH1A3, MUC1,
LTB, SIRT1, YWHAQ, SLC13A3, SMAD3, MAP3K6, HPGD, IL11, NR4A3, HSPA2, LYN, LRP1, GPD2, EIF5A, ARHGDIA, RGS10, XPO1, BCL2A1, EZR, NBN, ATP1B3, PDLIM1, CHORDC1, PALLD, PGAM1,
TUBB6, RRAD, KNG1, GSTT2, LDHB, GATA3, BDH1, F8, UBD, YBX3, F12, POLD4, TRIM24, HIBADH, KRT23, ATG7, RHOB, CYB5A, POLR3E, SCARB1, CHCHD3, NCKAP1, DAPK1, PRLR, TLR2,
ECI1, TTK, DST, CCT2, GFRA1, LY6E, CLTC, ACP3, CCNE2, ITGAV, BLVRB, UCP2, PGD, MB, USP18, ACOX2, ANXA6, IVNS1ABP, PTP4A1, CYP3A5, WNT4, FEN1, TANK, DNAJA4, MBD1,
BRCA2, H3-3B, PSMC2, CSRP2, FMO2, IGF2, ZEB1, HELLS, MCM5, PTGES, CYP7A1, PZP, SLC67A1, SUCLG2, PLSCR1, BACH1, PA2G4, MDK, RND3, MGST3, ZWINT, SLC27A2, CLDN4, KRT19, FAF1,
ASF1A, APOBEC1, PPM1G, ACOX1, UGT1A9, CYP2C9, SLC29A1, ALOX5AP, CSTB, GLS, GATA6, MTUS1, TST, RBM3, NCOR2, ADK, USP2, AP3S1, EHMT2, CD52, PRKAB1, PPM1A, DDC, DHRS3, KITLG,
GPC4, NXF1, SOCS5, FMOD, CYP17A1, SLC38A2, LTA4H, H4C3, PRKD3, DKK3, PDCD5, MYCN, TCF3, EIF2S2, SNAI1, SDCBP, ADA, PCOLCE, CD48, SEPHS2, FKBP4, ME1, THRSP, GCK, PSMB3,
AHCY, ERRFI1, HOXA5, SALL1, TRIM22, PIN1, RBX1, USP14, CREG1, ADAM9, ABHD2, MMD, LRRFIP1, OLFM1, IDO1, IGF2R, TFDP1, ALDH7A1, PRKDC, TKT, TCF4, CFL1, IFIT1, PROC, CYP24A1,
PDGFRB, S100A4, CPT2, TUBB3, EIF2A, KRT5, DHRS4, NRAS, CDC34, EMP2, GART, HSD17B11, CLIC1, PLAAT3, CACYBP, TRAP1, RANBP1, DARS1, LTBP2, HSD11B1, ELOVL6, CTSC, CUTC, TSPAN3, ARG1,
ATP2A2, PTCH1, PLTP, SERPINA3, TSC2, TTR, HBB, RASA1, RPS27, HNRNPU, BIN1, RHOU, CA12, SFXN1, TMT1A, TGFBR3, IL16, RPS2, CYP19A1, TNFAIP3, CCAR1, VASN, ATF2, CKS1B, TGM1,
CSNK2A1, SLC39A8, TALDO1, TUBB2A, AKR1C2, FADS1, DSP, DSC2, ST3GAL5, ITPR3, CADM1, HTATIP2, IL23A, NFIA, APBA3, LANCL1, OSBPL10, NFKBIB, KLF5, PPARGC1A, REV3L, DRAM1, ZMYND8, GTF2I, USP7,
HSD11B2, GLIPR1, MKNK2, FSHR, GPT2, MCM2, SYNCRIP, PNP, MFGE8, NHERF1, ID4, ABCB11, SLC22A7, CPT1B, ALDOC, H1-2, MXD1, KIF1B, GMNN, S1PR1, RUNX1, DCT, IFI30, CDCA7, CCNC,
CPT1A, APLP2, MATN2, EXOSC8, PELO, UROD, POLR1B, WNT11, SH3BP5, LY6D, THRA, ACADM, GGT1, TIMM10, STX12, CYBB, RAC1, CDC25A, SERPINC1, GPX4, NR5A2, F2RL1, ERP29, SMAD4, OSGIN1,
SLPI, AGXT, RFC5, HIGD1A, CAD, CCT3, RPLP0, DAP, DKK1, BHMT, XAB2, RPA3, CD81, PLPP2, ACACB, FSHB, ECHS1, CENPE, COL6A3, SOCS1, IRS2, COL4A1, DCK, MRAS, LPL,
APLN, LSP1, RBPMS, ABI2, RPL36, AKAP8, REG3G, SH3BP2, RPL26, COMMD3, PF4, IKBKG, PHLDA3, MAP3K8, KLHL24, RCAN1, INHBE, MAPKAPK3, MAP3K12, PRPS1, TUBG1, HEXA, LBR, NEU1, NARS1,
AQP1, TP53I3, EEF1A1, WFDC2, GRN, BSG, CELF2, TP73, KLF10, TRIB1, CYB5R3, FGFR1OP2, IARS1, IL15, IDH2, NUCKS1, SLC25A30, FANCC, PARD3, CDH13, SLCO2A1, KRT13, H3-4, BTF3, CAST,
CNN1, CAPNS1, RALGDS, AIFM1, SORL1, PTN, PDK1, CD38, LTF, AKR1C1, BMP4, ACSL4, PLS3, AVPI1, CD3D, TRAF3, LYPLA1, HMGN2, GPLD1, GPR137B, GNL3, MAPRE1, MAFB, VCL, ITGB3,
AP3M1, CLK3, SH3YL1, ATP1B1, RPS18, CUL5, TPD52L1, SELENOW, UMPS, CYP2S1, RAB31, SULT1B1, CANX, SDC1, TBX3, NLE1, NEK6, MYL1, DNASE1L3, RPL10A, NR0B2, CDH11, RACK1, DNAJB6, HSD17B10,
ITIH3, SLC31A1, NES, IRF7, ACTA1, RPSA, G6PC1, MIF, RFFL, ARHGAP24, CELSR1, NFKBIZ, RAD51AP1, REEP6, CABLES1, IFITM2, GSPT1, ESM1, PROX1, ANKRD1, SOX17, TNFRSF10A, TIMM22, RPS6, FKBPL,
NQO2, DYNLL2, CLPX, TAF9, HDHD3, RASL11B, NAV2, SLC7A8, GALE, DHRS7, CRYL1, DUSP14, NRTN, FAM107B, DBI, FGF7, EIF5, MVD, GBP2, CEBPD, PSMA1, RGS4, NCOA4, RPA1, APOH,
KRT15, ECM1, RDH11, CD274, GAS7, ANAPC5, C8A, BMP2K, COPE, CD2AP, FAT1, CKAP2, TRADD, EEF1G, SPAG5, FBLN1, PAICS, FGF1, CREM, GAD1, PLA2G4A, SIAH2, SLC19A2, FLNC, RPS6KA2,
TJP2, BAAT, GULOP, PAWR, POLA1, SRSF1, AKAP9, ANLN, ELOVL5, APOA4, IGFBP1, ART3, RPL9, BANF1, MYCBP, TBL1X, SEM1, STAR, PC, MCAM, PLAGL1, CES3, APCS, MAL, PLOD3,
PPAT, HNRNPA3, UBE2L6, ATP5IF1, LTBP1, MAP2, TFAM, EPB41L2, NIFK, KLRK1, QTRT1, CYP26B1, PVR, MLH1, FANCG, CAVIN3, IREB2, FZD1, TRAF4, RPL27A, DDR1, PPBP, DLC1, MACROH2A1, FARS2,
ROBO1, NEO1, TSPAN4, RPL24, AHCYL1, AHRR, GPER1, ACADL, CD69, POSTN, ATR, ARNT, C1QA, AVPR1A, MMP7, ADAMTS1, FASN, SEC61A1, SERPINA6, PINK1, TFAP2A, AK3, FUT8, NR2F6, CRP,
CRK, GPSM2, MT1X, AKT2, PDIA6, GAMT, PAPSS2, ADH1A, INHBB, SLC25A4, TIAL1, SEL1L, FAM20C, PKP4, RBPJ, MUTYH, DNAJC9, RPS14, SMC3, EIF2AK3, B4GALNT1, MUC13, ATP11C, SNRPE, CYP8B1,
GTF2F2, HAL, CBS, PPIB, TGFB1I1, NASP, HNRNPK, SLC7A7, NET1, ST3GAL1, PAH, HIPK2, S100G, PPP2CA, FMO3, FABP1, PLPP3, FOSL2, NEK4, CRIM1, SCG2, AKR1C3, NCAM1, AHNAK, SERPINA7,
MIR21, GCNT2, WWOX, NOTCH2, LY96, KRT14, IFI27, TPM2, RBBP6, TBL1XR1, POU2F1, SLC25A5, FMO1, AKR1A1, TP53INP2, TXNDC9, APOD, MAFG, NR1D1, PLA1A, LPO, TM4SF1, IFITM3, PABPC1, DUSP2,
GM2A, MACROD1, GTF2H1, VAV2, MSRA, TRIM28, PMS2, SMTN, ANKRD11, ELK3, SHISA2, UQCRFS1, FGFBP1, HAT1, SIGMAR1, TGFBR1, PSMB5, DDAH1, XPA, ACOT2, LIFR, SORBS1, OPTN, HNMT, CAV2,
DMBT1, IL6ST, KIF22, DLAT, SLC30A1, IDH1, BCAR3, SERPINH1, LIPG, ATP5MC1, SUCLG1, MAGEA6, CSF1R, POLE2, NFIB, UBL3, PIK3C2A, EXOC4, XPNPEP1, MNAT1, STK25, STYX, ABTB2, GLRX3, TUBA8,
KLHL21, PDLIM3, SCG5, PTPRJ, LTBP4, LACTB2, NR1D2, SLCO2B1, CHI3L1, GRB14, PSMB10, RRAS2, PEPD, SULT2A1, LNPEP, AARS1, PKIB, NUP88, SEC31A, SQLE, CDC27, PDLIM5, DCBLD2, TIMM17A, PLEKHA6,
NNAT, PPP1R3C, UPP1, ECT2, LEF1, ATP2B1, MAP3K5, CTNNA1, SHMT1, LXN, MRC1, EIF4G1, RETSAT, ILK, MTSS1, PPM1D, STAT2, VARS2, ARHGAP45, CDC73, PKN2, CISH, DUT, HADHA, CST7,
ISYNA1, CEL, ENTPD5, RHOC, VKORC1, GLA, ENTPD2, WDR1, CTBP2, HDAC6, TFF2, CYP2B6, PDGFA, NEK2, SDHA, YWHAZ, EDNRA, TNFAIP6, PDK2, NPC2, SPDL1, VHL, NCAPG2, ATP6V1A, GAS1,
TPT1, ATXN10, RBM4, TMEM47, ADCY6, PPP1R14A, NMT2, BDH2, CD34, ASGR1, PSD3, MLLT11, SMPDL3A, BMI1, TPP2, CYP7B1, DHCR24, ITGA5, PSMB2, ROCK2, SLC4A4, PTPN6, AHSG, SLC25A25, MX2,
CROT, TUBB2B, LAMA5, MKRN2, RABGGTA, UPK3A, CCL4, RALA, TACC1, ANKRD10, TM4SF4, NEXN, HINT1, BZW1, PER1, E2F8, CYP27A1, KLF9, ATP1A1, UGT1A3, DMRT1, DCPS, RBCK1, TRRAP, MT1M,
GALNT2, ZNF354A, AIF1, PPIF, CHKA, ADCYAP1, PHEX, IER5, PRMT1, SORT1, ANGPT2, E2F2, GREB1, NEFL, FOXM1, DMD, PRDX3, IL12A, NECTIN3, COX6C, ANGPTL2, FXYD3, FNDC3B, TIPIN, TAF1D,
YARS1, IRF3, NUP58, NGEF, RGS5, OGT, IGFALS, TNFAIP2, RPS19, HEXB, LTA, GATA4, FGB, PDE4B, OAZ1, EXOC6, NETO2, LYSMD2, RPL18, NCAPH, TRAF2, NTRK1, IDH3A, CXCL11, SST,
PBK, PTPN1, ZBTB7A, TAF6, HBS1L, APOBEC3C, ZNF552, LIF, ABLIM1, N4BP2L1, SLC12A4, RHBG, RARRES2, TPMT, PSMA6, RNPEP, ARHGAP18, MAOB, CST3, SLC1A3, SFRP1, FOXP1, TNS1, COQ8A, ASF1B,
GRB2, ACSL5, DLGAP4, WWC1, SH3BGRL3, AMHR2, TBCE, ACADSB, IL4R, MEST, SON, SPINK1, SQOR, AJUBA, TNFRSF11A, PTGDS, PSEN1, MET, HSD17B3, PDZK1, SLC16A3, TMEM97, OCLN, KIF2C, INS,
GAL, BCL2L12, NDFIP2, FAM120B, SUGP2, EXOC8, FGD6, POLR2G, PSMB7, EEF1A2, UBE2D3, LSR, LSS, MAPK12, NOP56, DHODH, DNAJB9, GNG11, CSE1L, NUDT7, PKP2, CDH3, SYNJ2, MSX2, RPL17,
PPM1B, F11R, EPHA2, ITGB5, ACTG2, TNFRSF19, PGF, DIO1, EPRS1, PCF11, NPEPPS, SLC39A11, SEPTIN9, TRIAP1, PI4K2B, PSMB1, CRABP2, BAG1, FOXA2, NUCB2, CSK, MTR, RAD50, PLCB1, PCK2,
NID2, ANP32E, CSF2RB, KCNK1, SCGB1A1, ARRB1, EI24, SNX10, ATP2A1, GLS2, PTPRO, RSRP1, RCAN2, ACACA, INKA2, HCP5, CAMK2B, MALAT1, EFNB2, NPPB, ANGPT1, NDC80, ADSS2, NUDC, PPIH,
ARL3, NECTIN1, PLLP, SMYD3, KANK1, REEP3, LARP6, IGF2BP3, GFI1, CCT8, TAOK3, PHB2, SMN1, RNF14, SIVA1, PGS1, PICK1, SKP1, GEMIN2, NUDCD2, VGLL4, EVI2A, NBL1, INMT, BBOX1,
RGCC, HCK, SLC6A13, RPL3, DFFB, SCPEP1, ZFP36, NABP1, SET, STX3, PLPP1, ABCF1, NFATC3, MME, VEGFC, CYP11A1, EBP, GEM, ACADVL, TNFSF9, PTHLH, CD68, HDAC3, PRF1, SKAP2,
CDKN2D, IMPA2, STK17B, MYO5A, SSRP1, SCD5, CHCHD6, RFC1, THOP1, LIMK1, PPP5C, LGALS4, DUSP10, SLC6A8, PCOLCE2, PLEKHO1, RRAGD, PTP4A3, TEK, PLEKHA5, NFIX, ATP7B, ABL1, ABCG1, PLG,
BGLAP, ITGAM, KRT17, MAD2L2, UBL5, TM2D1, NEK9, CMTM8, VAPA, DDX52, BLOC1S2, TDRD3, EIF2B2, FAU, C1QTNF6, XRN2, FBXO22, TMEM106A, UNC5B, RIPK2, TUBA1B, GNE, GARS1, IFI44, MAPK13,
ASL, BMP1, COL7A1, CAPRIN1, SNRPD1, ANAPC1, PRTN3, PDCD2, PURA, PIK3R2, EEF1B2, FGF5, COQ3, MATK, TREM2, MKLN1, TBC1D8, KIT, HBP1, COL11A1, BMP6, IFNGR1, AGRN, TSC1, SPRR1A,
LRG1, PTPRK, CYP2F1, PPP2CB, MYLK, ALDH3A2, HMOX2, AMPD3, TPM4, PML, PNPLA2, SLC22A6, PKLR, MCM3, POLE3, NDUFA13, CSPG4, DDX1, EPS15, TIMM8B, DEGS1, FOXA3, EHD3, PARP2, RPS16,
PCCB, KDM4B, PANK1, GPC6, VNN3P, S100A16, MRPS25, CDC16, HAPLN2, BRMS1, RIPK1, NAT8, YWHAH, AQP7, DBF4, CMBL, SOX18, ALOX12, NR1H4, ERBB4, SPSB1, MASP1, ATP7A, CDCA8, FGF9,
RTN4, RNASE4, CAMK2A, MMP10, SCNN1A, GRK5, ANK3, CSNK2A2, IFNGR2, NEDD4, HAO2, EGR2, ITM2B, NUP210, ZBP1, DDX39A, INPP5A, TCF7, TRA2B, SLC26A1, SUCLA2, SRI, OAS2, NTHL1, SEC63,
PPIA, HNRNPL, FOXI2, SPATA18, RASA2, TRAF3IP2, SF3B3, FPR2, IL15RA, NID1, CSAD, MMP8, PGM1, TTC3, IFNA1, MBL2, SELE, RXRA, KDR, ETHE1, PTPN21, LRPAP1, PCYT1A, PYGL, EGLN3,
JAM2, MAP3K4, PALS2, REL, RNF13, IFIT3, DECR1, DUSP3, C4B, H19, KRT7, IL1RAP, MRE11, TAGLN2, OLR1, CDO1, LPIN1, MYH6, CDK6, OGFR, MSMB, HDGF, RPS25, TCIRG1, ME3,
TM9SF2, JMJD1C, EFEMP2, FXYD1, MICB, NKD2, NDUFB2, RBM38, LGR5, HMGN1, RAB2A, LIPH, E2F5, ARHGAP5, TOM1, MRPL33, DAD1, TEX261, PI4KA, RGS3, SLC23A2, DPYSL2, GRPEL1, NME2, RAD23B,
GDA, PGRMC1, VDAC2, NDRG2, SLC1A5, ABCG5, SLC11A2, SERPINA1, PTX3, SLC2A5, TGIF1, DNAJC4, DCXR, HMBS, SIRPA, SERPIND1, CEP55, ADH7, FOXQ1, SLCO1B3, CALCA, RPL13, FAH, XRCC4, BAIAP2L1,
RPL8, PMM1, PSMA3, HLA-C, PRDM2, MPZ, GOSR2, NME7, MATR3, FUCA1, FGD4, CARD10, DEFB1, TAF9B, DPP3, ACLY, TH, ETS1, BRAF, CD40LG, FAAH, TAC1, MOK, USP10, UBE2M,
CDC45, MYL11, XPNPEP2, SPRR2A, MAPT, FLNA, PRKACA, NOCT, IVL, ENPP1, IRF9, RUNX2, WT1, CLMN, RFC2, IP6K2, PREP, ATIC, ARL4C, MYO1E, LGALS7, CAP2, FBXO9, RPL13A, SLBP,
TENT5A, NCALD, KLF13, TRIM63, AASS, RAI14, CDCA5, RFC4, PEX11A, TDO2, CSRP3, SPRY2, RBP4, EPB41L3, CD27, MAGOH, HNRNPM, SPG7, PSPC1, EXOSC5, AHSA2P, POPDC2, PLS1, DCLRE1C, ABCA3
